tricellular tight junction assembly
Mus musculus, Gene Ontology annotations

The aggregation, arrangement and bonding together of a set of components to form a tricellular tight junction.

Identifier: GO:1904274
Synonyms: tricellular tight junction formation
Parent terms: is a tight junction assembly
Aspect: biological process
Evidence codes: IBA biological aspect of ancestor; IDA direct assay; IMP mutant phenotype

Genes annotated directly (2):
- Ildr1 (immunoglobulin-like domain containing receptor 1): involved in, IMP PMID:25217574
- Lsr (lipolysis stimulated lipoprotein receptor): involved in, IDA (occurs in breast epithelium) PMID:21245199; IMP PMID:22671589; IBA
